Gene set: Phenytoin
Species: Homo sapiens
Database: Enrichr library MAGMA Drugs and Diseases
Set type: genes mapped to variants associated with a trait
Resource: https://github.com/nybell/drugsets/tree/main/DATA/GENESETS

Genes (39):
UGT1A9, VEGFA, CYP1A2, MTHFR, SCN2A, GGT1, CYP19A1, HLA-B, CYP2B6, GABRA1, CYP3A4, AQP4, CYP1A1, SCN7A, UGT1A6, CFHR4, CYP2C19, CYP2D6, SCN11A, TRH, TG, NAT2, NR1I2, SCN1A, CYP3A5,
SCN9A, SCN4A, SCN10A, SLC2A1, CYP2C9, SCN3A, NTF3, CYP2A6, UGT2B15, SCN8A, POU5F1, NFE2L2, SCN5A, EPHX1
